# Peripheral nerve injuries

Organism: Rattus norvegicus
Source: miEAA, MNDR mature

microRNAs (105):
- rno-miR-194-5p
- rno-miR-100-5p
- rno-miR-3583-5p
- rno-miR-337-3p
- rno-miR-214-3p
- rno-miR-222-3p
- rno-miR-221-3p
- rno-miR-205
- rno-miR-191a-5p
- rno-miR-21-5p
- rno-miR-144-3p
- rno-miR-26b-5p
- rno-miR-101a-3p
- rno-miR-142-3p
- rno-miR-181a-1-3p
- rno-miR-134-5p
- rno-miR-146a-5p
- rno-miR-30c-1-3p
- rno-miR-106b-3p
- rno-miR-181a-5p
- rno-miR-187-3p
- rno-miR-18a-5p
- rno-miR-500-3p
- rno-miR-1-3p
- rno-miR-382-3p
- rno-miR-33-5p
- rno-miR-672-5p
- rno-miR-30c-5p
- rno-miR-206-3p
- rno-miR-345-5p
- rno-miR-351-5p
- rno-miR-455-5p
- rno-miR-325-3p
- rno-miR-96-5p
- rno-miR-188-5p
- rno-let-7d-3p
- rno-miR-195-5p
- rno-miR-130a-3p
- rno-miR-504
- rno-miR-541-3p
- rno-miR-193b-3p
- rno-miR-374-5p
- rno-miR-133a-3p
- rno-miR-20b-5p
- rno-miR-34b-5p
- rno-let-7a-5p
- rno-miR-129-5p
- rno-miR-551b-3p
- rno-miR-20b-3p
- rno-miR-182
- rno-miR-376b-5p
- rno-miR-327
- rno-miR-340-3p
- rno-miR-541-5p
- rno-miR-9b-3p
- rno-miR-212-3p
- rno-miR-411-3p
- rno-miR-352
- rno-let-7i-3p
- rno-miR-539-5p
- rno-miR-532-3p
- rno-miR-410-5p
- rno-miR-505-3p
- rno-miR-9b-5p
- rno-miR-223-3p
- rno-miR-381-3p
- rno-miR-499-5p
- rno-miR-300-5p
- rno-miR-29a-5p
- rno-let-7c-5p
- rno-miR-380-5p
- rno-miR-219a-5p
- rno-miR-324-3p
- rno-miR-341
- rno-miR-145-5p
- rno-miR-377-3p
- rno-miR-203a-3p
- rno-miR-9a-3p
- rno-miR-139-3p
- rno-miR-409a-5p
- rno-miR-339-3p
- rno-miR-139-5p
- rno-miR-155-5p
- rno-miR-19a-3p
- rno-miR-143-3p
- rno-miR-493-3p
- rno-miR-3559-5p
- rno-miR-192-5p
- rno-miR-664-3p
- rno-miR-340-5p
- rno-miR-347
- rno-miR-758-3p
- rno-miR-383-5p
- rno-miR-141-3p
- rno-miR-9a-5p
- rno-miR-101b-3p
- rno-miR-409a-3p
- rno-miR-30c-2-3p
- rno-miR-296-3p
- rno-miR-632
- rno-miR-183-5p
- rno-miR-132-3p
- rno-miR-345-3p
- rno-miR-146b-5p
- rno-miR-133b-3p
